female pronucleus
Homo sapiens, Harmonizome dataset COMPARTMENTS Text-mining Protein Localization Evidence Scores

The pronucleus originating from the ovum that is being fertilized. (Gene Ontology, GO_0001939)

Set type: cellular component
Association: protein-cellular component associations from automated text-mining of biomedical literature
Measurement: association by text-mining

Genes (50):
COLEC12 OR3A1 IRAG2 RHOBTB2 PLK2 CDK1 CCNB1 AKAP8 TUBA1A WDR20 H3-3B H3-3A ZP3 CBARP PLK1 ERG H4C3 H4C15 H4C14 H4C6 H4C5 H4C11 H4C1 H4C2 H4C12
H4C9 H4C8 H4C4 H4C13 H4C16 H3-7 TBP SMARCC1 SMARCA1 ADAR IFI30 UMOD SUZ12 SMARCA4 LDHB LIG1 KIF5B LIG3 G6PD TET3 PGRMC1 PARD6A RAN CENPB LIG4
